# Neurosyphilis

Organism: Homo sapiens
Source: Enrichr library Rare Diseases GeneRIF ARCHS4 Predictions
Set type: genes associated with a disease
Resource: https://www.ncbi.nlm.nih.gov/gene/about-generif

Genes (200):
ACSL1, ADA2, ADAM8, ADGRE2, ADGRE5, ADORA2A, ALOX5, AMPD3, AOAH, AP5B1, APOBEC3A, APOBR, AQP9, ARAP1, ARHGAP25, ARHGAP27, ARHGAP30, ARRB2, BACH1, BCL3, C3AR1, C5AR1, CASP4, CASP5, CCR1,
CCR5, CCRL2, CD14, CD274, CD4, CD40, CD53, CD68, CD86, CEBPB, CHST15, CLEC4E, CLEC7A, CMPK2, CSF2RB, CTSS, CTSZ, CYBB, CYTH4, DDX60L, DHX58, DOCK8, EFHD2, EHD1, ELF4,
EMILIN2, EPSTI1, EVI2B, FCER1G, FCGR2C, FCGRT, FGL2, FGR, FMNL1, FPR1, FPR2, GBP2, GLT1D1, GMIP, GPR132, GPR84, GPSM3, HCAR2, HCK, HCLS1, HELZ2, HLA-E, ICAM1, IFI30, IFIT2,
IFIT3, IFNGR2, IGSF6, IL10RA, IL17RA, IL1B, IL1RN, IL6R, IRF1, IRF5, ITGAX, LAPTM5, LCP1, LCP2, LGALS9, LILRA6, LILRB1, LILRB2, LILRB3, LILRB4, LITAF, LRRC25, LY96, LYN, MAN2B1,
MEFV, MMP19, MNDA, MPEG1, MSC, MX2, MXD1, MYO1F, MYO9B, N4BP1, NADK, NAMPT, NCF1, NCF1B, NCF1C, NCF2, NFAM1, NFKB1, NFKB2, NIBAN1, NINJ1, NLRC4, NOD2, NPL, OASL,
OGFRL1, OSCAR, P2RY13, PARP12, PARP14, PFKFB3, PIK3AP1, PIK3R5, PILRA, PLAUR, PLBD1, PLEKHO1, PLEKHO2, PLXNC1, PPP1R18, PRKCD, PTAFR, PTGS2, PTPRC, PTPRE, PTPRJ, RASSF2, RASSF5, RELB, RHOG,
RNF149, RNF19B, RSAD2, SBNO2, SECTM1, SIGLEC1, SIGLEC5, SIGLEC9, SIRPA, SIRPB1, SIRPB2, SLAMF7, SLC11A1, SLC15A3, SLC2A6, SLC43A2, SMAP2, SOCS3, SOD2, SPI1, SQOR, STX11, TAP1, TBXAS1, TCIRG1,
THEMIS2, TLR1, TLR2, TLR4, TLR8, TNF, TNFAIP2, TNFAIP8, TNFRSF10C, TNFRSF1B, TNIP1, TOM1, TRAF1, TREM1, TREML4, TRIM25, TYMP, TYROBP, UNC93B1, VASP, VAV1, VNN2, WAS, WIPF1, ZC3H12A
